D-type glycerophospholipase activity
Xenopus tropicalis, Gene Ontology annotations

A glycerophospholipase activity that cleaves the second phosphodiester bond between the phosphate and phospholipid, releasing a phosphatidic acid.

Identifier: GO:0004630
Synonyms: D-type phospholipase activity; phospholipase D activity
Parent terms: is a glycerophospholipase activity; is a phosphoric diester hydrolase activity
Child terms with annotated genes: GPI anchor phospholipase D activity (1); cardiolipin phospholipase D activity (1); N-acylphosphatidylethanolamine-specific phospholipase D activity (1)
Aspect: molecular function
Evidence codes: IBA biological aspect of ancestor; IEA electronic annotation

Genes annotated directly (4):
- enpp2 (ectonucleotide pyrophosphatase/phosphodiesterase 2): enables, IEA
- pld1 (phospholipase D1): enables, IEA; IBA
- pld2 (phospholipase D2): enables, IEA; IBA
- pld6 (phospholipase D family member 6): enables, IEA

Further genes annotated to more specific terms (2):
gpld1, napepld
